Relations of Homo sapiens UBE2L3 in curated interaction databases, through Pathway Commons

UBE2L3 interacts with AAR2 (BioGRID) [PMID 28515276]; ACAT2 (BioGRID) [PMID 26344197]; AHCYL1 (BioGRID) [PMID 22939629]; AICDA (BioGRID) [PMID 23277564]; ANKIB1 (BioGRID) [PMID 29643511]; AREL1 (BioGRID) [PMID 25723849, 25752577, 27162139]; ARIH1 (BIND/IntAct/DIP/BioGRID/HPRD) [PMID 10521492, 11278816, 12234920, 14623119, 21532592, 23707686 and 13 more]; ARIH2 (BIND/IntAct/BioGRID/HPRD) [PMID 12234920, 15545318, 16118314, 16169070, 19340006, 19549727 and 10 more]; ATXN3 (IntAct/BioGRID) [PMID 12944474, 22081612]; AURKA (IntAct/BioGRID) [PMID 17353931]; BAG3 (BioGRID) [PMID 23824909]; BAP1 (BioGRID) [PMID 35446349]; BIRC2 (BioGRID) [PMID 12525502]; BIRC3 (BioGRID) [PMID 12525502]; BRAP (BioGRID) [PMID 29643511]; BRCA1 (BioGRID) [PMID 12732733, 19712108]; BRD4 (BioGRID) [PMID 32416067]; CACNA1A (BioGRID) [PMID 25483588]; CACNA1B (BioGRID) [PMID 24566975, 25483588]; CASP8 (IntAct) [PMID 19427028]; CBL (BIND/IntAct/DIP/BioGRID/HPRD) [PMID 10531381, 10966114, 12234920, 15062086, 16735510, 18996392 and 1 more]; CBLB (BioGRID) [PMID 29643511]; CBLC (IntAct/BioGRID) [PMID 19549727]; CCNB1IP1 (IntAct/BioGRID/HPRD) [PMID 12612082]; CCNF (BioGRID) [PMID 36114006].
UBE2L3 interacts with CDC42 (BioGRID) [PMID 31478661]; CDC73 (IntAct) [PMID 29774127]; CDKN1B (BioGRID) [PMID 30113882]; CFTR (IntAct) [PMID 29924966, 36012204]; CIT (BioGRID) [PMID 31586073]; CUL3 (IntAct) [PMID 19427028]; CUL5 (BioGRID) [PMID 34518685]; CUL9 (BioGRID/HPRD) [PMID 10521492, 12526791, 29643511]; DAZAP1 (BioGRID) [PMID 26344197]; DNM1L (IntAct/BioGRID) [PMID 29128334]; DTX3 (IntAct/BioGRID) [PMID 19549727, 29643511]; DUSP4 (BioGRID) [PMID 27432908]; DUSP8 (BioGRID) [PMID 27432908]; EFTUD2 (BioGRID) [PMID 28515276]; EIF1B (IntAct) [PMID 17353931]; EIF4E2 (BioGRID) [PMID 14623119]; ELAVL1 (BioGRID) [PMID 19322201]; EPB41 (IntAct) [PMID 17353931]; ESD (BioGRID) [PMID 35831314]; EZH2 (BioGRID) [PMID 36517590]; FBXO2 (BioGRID) [PMID 16682404]; FBXW2 (BioGRID) [PMID 33961781]; FN1 (IntAct/BioGRID) [PMID 19738201]; FOS (BioGRID) [PMID 8524278]; HACE1 (IntAct/BioGRID) [PMID 22614015, 25026213, 26949039, 27182664, 27404360, 29643511 and 1 more].
UBE2L3 interacts with HEBP1 (BioGRID) [PMID 26344197]; HECTD1 (BioGRID) [PMID 29643511]; HECTD2 (BioGRID) [PMID 29643511]; HECTD4 (BioGRID) [PMID 29643511]; HECW1 (BioGRID) [PMID 25723849]; HECW2 (BioGRID) [PMID 12890487, 26949039]; HELLS (BioGRID) [PMID 31417184]; HERC1 (BioGRID) [PMID 29643511]; HERC2 (BioGRID) [PMID 29643511]; HERC3 (BioGRID) [PMID 9575161, 29643511, 35637966]; HERC4 (BioGRID) [PMID 26949039, 29643511]; HERC5 (BioGRID) [PMID 35671810]; HERC6 (BioGRID) [PMID 26949039, 29643511]; HSCB (IntAct/BioGRID) [PMID 28380382]; HSPA4 (BioGRID) [PMID 14702098]; HSPE1 (BioGRID) [PMID 26344197]; HUWE1 (BioGRID) [PMID 9575161, 19713937, 20007713, 23652204, 25723849, 27146073 and 6 more]; IRF2BP1 (BioGRID) [PMID 29643511]; ITCH (BioGRID) [PMID 15350225, 15678106, 17038327, 17592138, 17719543, 17996703 and 14 more]; JUN (IntAct) [PMID 25609649]; LIG4 (BioGRID) [PMID 22990118]; LRRK2 (IntAct) [PMID 31046837]; LTN1 (BioGRID) [PMID 29643511]; MAP1LC3A (IntAct) [PMID 20562859]; MAP1LC3B (BioGRID) [PMID 24566975].
UBE2L3 interacts with MAPK6 (IntAct/BioGRID) [PMID 21900206]; MAPT (IntAct) [PMID 35063084]; MCM2 (BioGRID) [PMID 25963833]; MDH2 (BioGRID) [PMID 26344197]; MDM2 (BioGRID) [PMID 16714300, 24980433, 30017913]; MEX3A (BioGRID) [PMID 29643511]; MEX3C (BioGRID) [PMID 29643511]; MID1 (IntAct/BioGRID) [PMID 19549727, 32296183]; MKRN2 (BioGRID) [PMID 32560817]; MKRN3 (IntAct/BioGRID) [PMID 19549727]; MMACHC (BioGRID) [PMID 26344197]; MRPL53 (BioGRID) [PMID 22939629]; MSI2 (BioGRID) [PMID 26344197]; MUL1 (BioGRID) [PMID 25224329]; MYC (BioGRID) [PMID 11431533]; MYCBP2 (BioGRID) [PMID 29643511]; NCBP3 (IntAct) [PMID 26382858]; NCOA1 (BioGRID) [PMID 15367689]; NDFIP1 (BioGRID) [PMID 25632008]; NDUFA7 (BioGRID) [PMID 22939629]; NEDD4 (BioGRID/HPRD) [PMID 9990509, 12890487, 17719543, 17996703, 18498246, 19240029 and 12 more]; NEDD4L (BioGRID/HPRD) [PMID 8576257, 9575161, 18498246, 23695783, 25527291, 25752577 and 6 more]; NFKB1 (IntAct) [PMID 25609649]; NFKBIA (BioGRID) [PMID 10329681]; NR3C1 (BioGRID) [PMID 17003263].
UBE2L3 interacts with OPTN (IntAct) [PMID 25026213]; OTUB1 (IntAct/BioGRID) [PMID 23563141, 26752685]; OTUD3 (BioGRID) [PMID 23563141]; PARP1 (BioGRID) [PMID 35013556]; PCK2 (BioGRID) [PMID 26344197]; PIAS1 (BioGRID) [PMID 29643511]; PIAS2 (BioGRID) [PMID 29643511]; PIH1D1 (BioGRID) [PMID 28515276]; PINX1 (IntAct) [PMID 17353931]; PIR (BioGRID) [PMID 26344197]; PITPNA (BioGRID) [PMID 26344197]; PJA1 (BioGRID) [PMID 21513699]; PLEKHA4 (BioGRID) [PMID 31091453]; POLR2A (BioGRID) [PMID 17996703]; PRKAB1 (IntAct) [PMID 17353931]; PRKN (IntAct/BioGRID/HPRD) [PMID 10888878, 10973942, 11078524, 11431533, 11590439, 14559152 and 51 more]; PSMA5 (BioGRID) [PMID 22939629]; PSMD2 (BioGRID) [PMID 22939629]; PTEN (BioGRID/HPRD) [PMID 12620973]; PTRHD1 (BioGRID) [PMID 26344197]; RAB10 (BioGRID) [PMID 26344197]; RBCK1 (IntAct/BioGRID) [PMID 17006537, 18303026, 19549727, 29643511, 32296183, 35122005 and 1 more]; RBX1 (BioGRID) [PMID 21572392, 25654763, 25778398, 27565346, 30244836, 32493843]; RC3H1 (BioGRID) [PMID 26489670]; RECQL4 (BioGRID) [PMID 29229926].
UBE2L3 interacts with RELA (BioGRID) [PMID 14690596]; RNF103 (BioGRID) [PMID 18615712]; RNF11 (BioGRID) [PMID 28292929]; RNF113B (IntAct/BioGRID) [PMID 19549727]; RNF114 (BioGRID) [PMID 29643511]; RNF125 (IntAct/BioGRID) [PMID 19549727, 32296183]; RNF14 (BioGRID) [PMID 29643511]; RNF144A (IntAct/BioGRID/HPRD) [PMID 10431818, 11722579, 19549727, 24979766, 27312108, 29311602 and 1 more]; RNF144B (IntAct/BioGRID/HPRD) [PMID 16427630, 19549727]; RNF150 (BioGRID) [PMID 29643511]; RNF168 (BioGRID) [PMID 29643511]; RNF170 (BioGRID) [PMID 29643511]; RNF182 (IntAct/BioGRID) [PMID 32296183]; RNF19A (BioGRID/HPRD) [PMID 11237715, 12145308, 12750386, 29643511]; RNF19B (IntAct/BioGRID) [PMID 16709802, 29643511]; RNF2 (BioGRID) [PMID 20351251]; RNF20 (BioGRID) [PMID 19037095, 29643511]; RNF213 (BioGRID) [PMID 29643511, 32573437]; RNF216 (IntAct/BioGRID/HPRD) [PMID 15107846, 29311602, 29643511, 31087003, 32296183]; RNF220 (BioGRID) [PMID 29643511]; RNF31 (BioGRID) [PMID 17006537, 25996949, 27312108, 27545878, 28978479, 29311602 and 5 more]; RNF7 (BioGRID) [PMID 30587576]; RPL19 (IntAct) [PMID 19549727]; RPS27A (IntAct/DIP) [PMID 12612082, 18264111, 21532592, 24856362]; RTF2 (BioGRID) [PMID 29643511].
UBE2L3 interacts with SF1 (BioGRID) [PMID 22939629]; SKP2 (BioGRID) [PMID 29137415]; SMAD4 (HPRD) [PMID 12794086]; SMAD7 (BIND/BioGRID) [PMID 16061177]; SMARCD2 (IntAct) [PMID 20148946]; SMURF1 (BioGRID) [PMID 17996703, 20804422, 24821572, 24828823, 25723849, 26949039 and 5 more]; SMURF2 (BIND/BioGRID) [PMID 16061177, 17719543, 17996703, 20858899, 25723849, 26949039 and 5 more]; SNX12 (BioGRID) [PMID 26344197]; SNX3 (BioGRID) [PMID 26344197]; SOD1 (BioGRID) [PMID 26344197]; SRPRB (BioGRID) [PMID 22939629]; STUB1 (IntAct/BioGRID) [PMID 16714300, 30097011, 32814053, 36400309]; SUGP1 (BioGRID) [PMID 22939629]; TIGAR (BioGRID) [PMID 22939629]; TP53 (BioGRID) [PMID 29290977]; TP53BP1 (BioGRID) [PMID 25422456]; TPT1 (BioGRID) [PMID 28846114]; TRAF6 (IntAct/BioGRID) [PMID 15953362, 16246731, 17353931, 29643511]; TRAF7 (IntAct/BioGRID) [PMID 19549727]; TRIM21 (BioGRID) [PMID 16472766]; TRIM23 (BioGRID) [PMID 29643511]; TRIM25 (BioGRID) [PMID 29117863, 29643511]; TRIM28 (BioGRID) [PMID 20864041]; TRIM31 (BioGRID) [PMID 29643511]; TRIM39 (IntAct/BioGRID) [PMID 19549727].
UBE2L3 interacts with TRIM55 (BioGRID) [PMID 29643511]; TRIM67 (BioGRID) [PMID 36215168]; TRIP12 (BioGRID) [PMID 9575161, 29643511, 32755579, 33567268]; TSNAXIP1 (BioGRID) [PMID 22939629]; UBA1 (BIND/IntAct/BioGRID) [PMID 8576257, 11807090, 16142244, 17597759, 19250909, 22069333 and 17 more]; UBA5 (BioGRID) [PMID 29643511]; UBA52 (IntAct/DIP) [PMID 12612082, 18264111, 21532592, 24856362]; UBA6 (BioGRID) [PMID 17597759, 19250909, 29643511]; UBA7 (BioGRID) [PMID 18583345, 19250909]; UBASH3A (BioGRID) [PMID 17588522]; UBB (IntAct/DIP/BioGRID) [PMID 12612082, 18264111, 19427028, 21532592, 24856362, 33961781]; UBC (IntAct/DIP/BioGRID) [PMID 12612082, 17550899, 18264111, 21532592, 24856362, 25026213 and 2 more]; UBE2A (BioGRID) [PMID 26344197]; UBE2B (BioGRID) [PMID 22939629, 26344197]; UBE2D1 (IntAct) [PMID 19427028]; UBE2D2 (BioGRID) [PMID 22939629]; UBE2O (BioGRID) [PMID 36273042]; UBE2V1 (IntAct) [PMID 19427028]; UBE2V2 (BioGRID) [PMID 22939629]; UBE3A (BIND/IntAct/DIP/BioGRID/HPRD) [PMID 8576257, 9153201, 9575161, 9688277, 9990509, 10373495 and 27 more]; UBE3C (BioGRID) [PMID 9575161, 25723849, 25752577, 26949039, 27182664, 29643511]; UBE4B (BioGRID) [PMID 22939629]; UBOX5 (IntAct/BioGRID/HPRD) [PMID 11274149, 19549727, 33961781]; UBR4 (BioGRID) [PMID 29643511]; UBR5 (BioGRID) [PMID 11714696, 28689657, 29378950, 29643511].
UBE2L3 interacts with UBXN1 (BioGRID) [PMID 22939629]; UBXN7 (BioGRID) [PMID 22939629]; UCHL3 (BioGRID) [PMID 22939629]; UFM1 (BioGRID) [PMID 26344197]; UNKL (IntAct) [PMID 20148946]; USP2 (IntAct) [PMID 25026213]; USP26 (BioGRID) [PMID 22939629]; USP34 (BioGRID) [PMID 22939629]; USP9X (BioGRID) [PMID 22939629]; VDAC2 (BioGRID) [PMID 22939629]; VHL (IntAct) [PMID 17353931]; VPS11 (BioGRID) [PMID 29643511]; WWP1 (BioGRID) [PMID 17996703, 20951678, 25723849, 26152726, 26949039, 27182664 and 1 more]; WWP2 (BioGRID) [PMID 17719543, 17996703, 19274063, 25723849, 26949039, 27182664 and 3 more]; XIAP (BioGRID) [PMID 12525502, 35437868]; YAP1 (BioGRID) [PMID 22939629]; ZAP70 (HPRD) [PMID 10966114]; ZC3H6 (BioGRID) [PMID 35831314]; ZNF598 (BioGRID) [PMID 28685749, 33961781]; ZPR1 (BioGRID) [PMID 22939629]; ZRANB1 (BioGRID) [PMID 35944360].
UBE2L3 is in a complex with BARD1 (CORUM) [PMID 12732733]; BRCA1 (CORUM) [PMID 12732733].